Organism: Rattus norvegicus
Source: Rat Genome Database disease ontology annotations
Evidence codes: ISO sequence orthology

Genes annotated directly (2):
- Gne (glucosamine (UDP-N-acetyl)-2-epimerase/N-acetylmannosamine kinase): ISO from ClinVar PMID:24027297
- Sqstm1 (sequestosome 1): ISO from OMIM; ISO from ClinVar PMID:21073987

Disease: distal myopathy with rimmed vacuoles
A distal myopathy that is characterized by adult onset of muscle weakness affecting the distal upper and lower limbs, which may result in walking difficulties, as well as proximal weakness of the shoulder girdle muscles and that has material basis in by heterozygous mutation in the SQSTM1 gene on chromosome 5q35.
Identifier: DOID:0081363
Synonyms: distal myopathy, with or without rimmed vacuoles
Parent terms: is a autosomal dominant disease; is a distal myopathy
